GO Biological Process Annotations 2023
Organism: Homo sapiens
Source: Harmonizome
curated annotations of genes with biological processes

## COP9 signalosome assembly
The aggregation, arrangement and bonding together of a set of components to form a COP9 signalosome. (Gene Ontology, GO_0010387)
Genes: TESPA1, WNT3A

## xylulose catabolic process
The chemical reactions and pathways resulting in the breakdown of xylulose, the ketopentose threo-2-pentulose. (Gene Ontology, GO_0005998)
Genes: XYLB

## regulation of mesodermal cell fate specification
Any process that modulates the frequency, rate or extent of mesoderm cell fate specification. (Gene Ontology, GO_0042661)
Genes: DKK1, MESP1, WNT3A

## galactolipid metabolic process
The chemical reactions and pathways involving galactolipids, any glycolipid containing one of more residues of galactose and/or N-acetylgalactosamine. (Gene Ontology, GO_0019374)
Genes: GAL3ST1, PNLIPRP2

## interleukin-11-mediated signaling pathway
A series of molecular signals initiated by the binding of interleukin-11 to a receptor on the surface of a cell, and ending with regulation of a downstream cellular process, e.g. transcription. (Gene Ontology, GO_0038154)
Genes: IL11, IL11RA, IL6ST, JAK1, STAT3

## mitochondrial depolarization
The process in which the membrane potential of the mitochondria changes in the depolarizing direction from the resting potential, from negative to positive. (Gene Ontology, GO_0051882)
Genes: ABL1, ATP5IF1

## posterior compartment specification
The process involved in the specification of cell identity in the posterior compartments of the segmented embryo. (Gene Ontology, GO_0007388)
Genes: PBX3

## regulation of leukocyte mediated immunity
Any process that modulates the frequency, rate, or extent of leukocyte mediated immunity. (Gene Ontology, GO_0002703)
Genes: ICAM1

## alpha-beta T cell differentiation
The process in which a precursor cell type acquires the specialized features of an alpha-beta T cell. An alpha-beta T cell is a T cell that expresses an alpha-beta T cell receptor complex. (Gene Ontology, GO_0046632)
Genes: ANXA1, ITK, RSAD2, TNFSF8, ZBTB7B

## cellular response to actinomycin D
Genes: MDM2, RPL17, TP53

## lipoxin B4 metabolic process
The chemical reactions and pathways involving lipoxin B4. Lipoxin B4 is a C20 hydroxy fatty acid having (5S)-, (14R)- and (15S)-hydroxy groups as well as (6E)- (8Z)-, (10E)- and (12E)-double bonds. (Gene Ontology, GO_2001304)
Genes: ALOX12

## chylomicron remodeling
The acquisition, loss or modification of a protein or lipid within a chylomicron, including the hydrolysis of triglyceride by lipoprotein lipase and the subsequent loss of free fatty acid. (Gene Ontology, GO_0034371)
Genes: APOA4, APOC2, LCP1

## eating behavior
The specific behavior of an organism relating to the intake of food, any substance (usually solid) that can be metabolized by an organism to give energy and build tissue. (Gene Ontology, GO_0042755)
Genes: CCK, HCRT, STAT3, TRH

## response to erythropoietin
Any process that results in a change in state or activity of a cell or an organism (in terms of movement, secretion, enzyme production, gene expression, etc.) as a result of an erythropoietin stimulus. Erythropoietin is a glycoprotein hormone that controls erythropoiesis. (Gene Ontology, GO_0036017)
Genes: RHEX, MT1X, MT2A

## L-phenylalanine metabolic process
The chemical reactions and pathways involving L-phenylalanine, the L-enantiomer of 2-amino-3-phenylpropanoic acid, i.e. (2S)-2-amino-3-phenylpropanoic acid. (Gene Ontology, GO_0006558)
Genes: FANCA, GSTZ1, HGD, IL4I1, QDPR, TAT

## alveolar primary septum development
The progression of a primary alveolar septum over time, from its formation to the mature structure. A primary alveolar septum is a specialized epithelium that surrounds the saccule as it forms. (Gene Ontology, GO_0061143)
Genes: STRA6

## bone maturation
A developmental process, independent of morphogenetic (shape) change, that is required for bone to attain its fully functional state. (Gene Ontology, GO_0070977)
Genes: FGFR3, GH1, MBTPS2

## female genitalia development
The process whose specific outcome is the progression of the female genitalia over time, from formation to the mature structure. (Gene Ontology, GO_0030540)
Genes: LHX1, LRP2, POLR2D, STRA6, TBX3

## GTP biosynthetic process
The chemical reactions and pathways resulting in the formation of GTP, guanosine triphosphate. (Gene Ontology, GO_0006183)
Genes: IMPDH1, IMPDH2

## DNA methylation on adenine
Genes: METTL4, HEMK2

## adenosine 5'-(hexahydrogen pentaphosphate) metabolic process
Genes: NUDT11, NUDT3, NUDT4, NUDT9

## sclerotome development
The progression of the sclerotome over time, from its initial formation to the mature structure. The sclerotome is the portion of the somite that will give rise to a vertebra. (Gene Ontology, GO_0061056)
Genes: MEOX1, SFRP2

## regulation of neutrophil degranulation
Any process that modulates the frequency, rate, or extent of neutrophil degranulation. (Gene Ontology, GO_0043313)
Genes: CD177, ITGAM, ITGB2, SPI1, SYK

## hydroxylysine biosynthetic process
The chemical reactions and pathways resulting in the formation of hydroxylysine (5-hydroxy-2,6-diaminohexanoic acid), a chiral alpha-amino acid. (Gene Ontology, GO_0046947)
Genes: PLOD2

## regulation of ATP metabolic process
Any process that modulates the frequency, rate or extent of ATP metabolic process. (Gene Ontology, GO_1903578)
Genes: ATP5IF1, BEND3, FIS1, SPHK2

## 5-methylcytosine catabolic process
The chemical reactions and pathways resulting in the breakdown of 5-methylcytosine, a methylated base of DNA. (Gene Ontology, GO_0006211)
Genes: TET2

## gallbladder development
The progression of the gall bladder over time, from its initial formation to the mature structure. The gall bladder is a cavitated organ that stores bile. (Gene Ontology, GO_0061010)
Genes: NIPBL

## extracellular polysaccharide metabolic process
The chemical reactions and pathways involving polysaccharides used in extracellular structures. (Gene Ontology, GO_0046379)
Genes: HAS1, HAS2, HAS3

## negative regulation of protein lipidation
Any process that stops, prevents or reduces the frequency, rate or extent of protein lipidation. (Gene Ontology, GO_1903060)
Genes: HHATL, TSPO

## regulation of tryptophan metabolic process
Genes: ACMSD

